Organism: Mus musculus
Source: miEAA, NPInter mature

microRNAs (3):
- mmu-miR-1956
- mmu-miR-15b-3p
- mmu-miR-532-3p

microRNA set: Eri1
